Organism: Mus musculus
Source: miEAA, GO Annotations indirect mature

microRNAs (39):
- mmu-miR-105
- mmu-miR-129-1-3p
- mmu-miR-129-2-3p
- mmu-miR-129-5p
- mmu-miR-136-5p
- mmu-miR-142a-5p
- mmu-miR-15a-5p
- mmu-miR-1896
- mmu-miR-290a-5p
- mmu-miR-291a-3p
- mmu-miR-292a-5p
- mmu-miR-294-3p
- mmu-miR-295-3p
- mmu-miR-302a-3p
- mmu-miR-302b-3p
- mmu-miR-302d-3p
- mmu-miR-3060-3p
- mmu-miR-3064-5p
- mmu-miR-3067-5p
- mmu-miR-3085-3p
- mmu-miR-3087-3p
- mmu-miR-3099-3p
- mmu-miR-3105-3p
- mmu-miR-324-3p
- mmu-miR-335-3p
- mmu-miR-340-5p
- mmu-miR-3471
- mmu-miR-380-3p
- mmu-miR-3966
- mmu-miR-425-5p
- mmu-miR-5101
- mmu-miR-544-5p
- mmu-miR-664-3p
- mmu-miR-681
- mmu-miR-692
- mmu-miR-694
- mmu-miR-743a-3p
- mmu-miR-743b-3p
- mmu-miR-758-3p

microRNA set: anaphase-promoting complex (GO:0005680)
